Organism: Homo sapiens
Source: ChEA3 tissue library, colon
Content: genes co-expressed with the factor in samples of this tissue

Co-expressed genes (300):
DENND4A NPHP3 MDM4 FBXL20 ZNF780B CFLAR RABGAP1L PPIP5K2 ATF7IP ATM USP15 REV3L ZNF844 RICTOR ZNF44 GK5 SP100 TOGARAM1 GPR82 NNT LNPEP ZFP14 RCOR3 ALPK1 PIK3C3
LRIG2 CEP162 GTF2IRD2 PHC3 PUS10 EVI5 ATP6V0A2 ZNF549 SPG11 REL ZNF814 LRCH3 TRAPPC2 MPV17L HOOK3 TET2 POLK PDE4DIP HLA-DQA1 GTF2IRD2B ZBTB37 CHD9 DMAC2L ZFYVE26 CLASP2
CD84 ZNF141 BAZ2B SFT2D2 ZC3H6 SCAF11 ZNF548 VPS13C ANGEL2 PLEKHM3 ZNF788P ZNF486 S100PBP ZNF136 TMEM106B NUGGC EYS CYP20A1 ATP9B ZNF224 UBN2 ZNF736 ATG2B HTN3 ZNF571
INPP5B ZNF493 DBT PAN3 ANKRD44 NEGR1 KCTD18 SLC15A2 ARHGAP15 ZNF37BP ZNF514 ATAD2B SYNE1 CDKL5 ZNF83 ZNF101 CLK4 TNRC6B SYNRG ZNF559 NPIPB4 GSG1 GOLGA8N CYSLTR1 ZNF441
ZNF91 USP33 TMEM116 ZNF681 MED28 N4BP2L2 RBM43 ANKRD36BP2 ZNF506 CNOT2 RP11-153M7.3 SLC16A7 SHPRH MON2 C4orf36 SZT2 BEST1 USP32P2 HEATR5B DNAH7 KLF8 ZNF808 SMAD2 ZNF619 ARID1B
LYRM7 SECISBP2L ZNF470 DISC1 ICA1L PTPN2 KRABD5 THAP6 GPALPP1 AAK1 ZMAT1 ZYG11B MYO9A EPC1 ZNF675 SPP2 ZNF264 RALGAPA1 ABHD18 ZEB2 CATSPER2 PLEKHA5 DMXL1 FNTA ZNF419
GSAP PDE3B ARID4A LRRC37A2 PRDM5 PIK3CG ZNF611 CYP4V2 RC3H1 SLFN12L HACD4 GABPB2 RNF125 ZSCAN30 MR1 ZNF605 ZNF766 ZNF527 ZNF891 ARHGAP28 RRN3P1 USP8 HERC1 HYPK SLC30A4
CENPC SCAND2P IDO2 LHFPL5 DDX59 RILPL2 VPS8 OLA1P3 HERC4 DGKE TRAF5 ATXN3 ZNF426 BMPR1A DGKH BBIP1 PTEN DMTF1 EPS15 ZNF233 DPY19L2P2 ZNF652 CBFA2T2 CLIP1 PPM1K
TRMT9B KYNU NCOA3 MAB21L3 ZNF445 ANKRD12 PARP11 HELB HERC2P5 ZNF117 ZNF667 TCEANC2 CNOT6L HERC2P8 AFF3 SYNE2 RUFY2 RPS6KA5 DPY19L3 ZNF284 ZNF431 C9orf72 ZNF562 PCDHGA6 CNTRL
ZNF708 SLC25A16 ZNF655 ZC3H14 SLC2A11 DOCK10 TRIM13 ZNF480 ZMYM6 USF3 CLN5 ZNF280D ZNF791 MBD5 FRK INTS6 MAP3K13 ZNF542P CCDC144BP ZNF529 TNFAIP8 ASPA CPLANE1 FAM228B ABCA6
PUS7L KIN CLCC1 POU5F2 KCNB1 ORC4 NXPE3 NAIP NABP1 KIAA0586 ZNF350 SBF2 NRDE2 ZFYVE16 KMT2C COLEC12 CNR2 WDPCP ZNF626 POLR2J3 IKZF3 OR7E94P BCL2 THUMPD1 SLCO1A2
RNF115 HIVEP1 RASEF CEP135 CTD-2245F17.3 SNX29 ZNF850 ZFC3H1 SHC4 CNTLN ZNF813 CCDC66 PCDHA4 TRPM7 CCDC125 AGO3 SPECC1 ZNF713 YAF2 ADAMTSL3 GPRIN3 RASGEF1B TSSC2 TCAF2 CCT6B

Transcription factor: SETDB2 (SET domain bifurcated histone lysine methyltransferase 2)
